# right lung caudal lobe bronchiole

Organism: Mus musculus
Source: Alliance of Genome Resources curated wild-type expression
Aspect: anatomical structure

Genes expressed here (1):
- Frat1 (frequently rearranged in advanced T cell lymphomas): (TS25, knock-in reporter) PMID:10534617

Identifier: EMAPA:19004
Parent terms: is a right lung bronchiole; part of right lung caudal lobe
